Set: Rolipram
Species: Homo sapiens
Database: Harmonizome dataset CTD Gene-Chemical Interactions
Link: http://ctdbase.org/detail.go?type=chem&acc=D020889
Set type: chemical
Association: gene-chemical associations by manual literature curation
Measurement: association by literature curation

Genes (20):
- ADCYAP1 (adenylate cyclase activating polypeptide 1)
- CCL2 (C-C motif chemokine ligand 2)
- CCL3 (C-C motif chemokine ligand 3)
- CFTR (CF transmembrane conductance regulator)
- CXCL10 (C-X-C motif chemokine ligand 10)
- EDN1 (endothelin 1)
- EPX (eosinophil peroxidase)
- IL10 (interleukin 10)
- IL13 (interleukin 13)
- IL18 (interleukin 18)
- IL1B (interleukin 1 beta)
- IL4 (interleukin 4)
- IL6 (interleukin 6)
- LTC4S (leukotriene C4 synthase)
- MPO (myeloperoxidase)
- NOS2 (nitric oxide synthase 2)
- SELE (selectin E)
- SOCS3 (suppressor of cytokine signaling 3)
- SPP1 (secreted phosphoprotein 1)
- TNF (tumor necrosis factor)
